Organism: Homo sapiens
Source: Human Phenotype Ontology gene annotations

Genes with this phenotype in their diseases (2):
- AK2 (adenylate kinase 2): reticular dysgenesis (OMIM:267500, 6/6)
- ELANE (elastase, neutrophil expressed): severe congenital neutropenia 1 (OMIM:202700)

Phenotype: Congenital agranulocytosis
Persistent absence of detectable circulating granulocytes in the blood with no detected secondary cause. Usually a value of less than 50 granulocytes per microliter is considered to be an absence.
Identifier: HP:0005541
Parent terms: is a Absence of circulating granulocytes
